Relations of Homo sapiens HERC2P9 in curated interaction databases, through Pathway Commons

HERC2P9 interacts with APP (BioGRID) [PMID 21832049]; BAG5 (BioGRID) [PMID 33961781]; BIRC6 (BioGRID) [PMID 33961781]; BLTP2 (BioGRID) [PMID 33961781]; CEP170 (BioGRID) [PMID 33961781]; DNAJB4 (BioGRID) [PMID 33961781]; DNAJB5 (BioGRID) [PMID 33961781]; DNAJC16 (BioGRID) [PMID 33961781]; EXPH5 (BioGRID) [PMID 33961781]; GET4 (BioGRID) [PMID 33961781]; HAUS6 (BioGRID) [PMID 33961781]; HOOK1 (BioGRID) [PMID 33961781]; HSPB8 (BioGRID) [PMID 33961781]; IQSEC1 (BioGRID) [PMID 33961781]; KANK2 (BioGRID) [PMID 33961781]; MARCHF7 (BioGRID) [PMID 33961781]; MLF1 (BioGRID) [PMID 33961781]; MTO1 (BioGRID) [PMID 33961781]; MTUS1 (BioGRID) [PMID 33961781]; PKP2 (BioGRID) [PMID 33961781]; RABEP1 (BioGRID) [PMID 33961781]; RHPN2 (BioGRID) [PMID 33961781]; RICTOR (BioGRID) [PMID 33961781]; RIPK1 (BioGRID) [PMID 33961781]; RNF115 (BioGRID) [PMID 33961781].
HERC2P9 interacts with SAV1 (BioGRID) [PMID 33961781]; SUGP2 (BioGRID) [PMID 33961781]; TAF1 (BioGRID) [PMID 33961781]; ZNF195 (BioGRID) [PMID 33961781].